CD8+ T-Cell Activation
Homo sapiens, Enrichr library Elsevier Pathway Collection

Set type: genes taking part in a curated pathway
Resource: http://www.transgene.ru/disease-pathways/

Genes (62):
STAT4, JAK1, IL12B, FCER1G, STAT1, IL5, PLCG1, TYK2, MAP3K14, SOS1, TBX21, CD3D, FASLG, GZMA, AKT1, IL4, FOS, CD86, RAF1, JAK2, GRB2, IFNG, IL2RA, IL12A, CD247,
LAT, IL2, GZMB, LCK, PTK2B, MAP3K8, MAP2K2, MALT1, CD80, PRKCQ, PRF1, IL12RB1, MAP3K7, LTA, TRA, IL2RB, STAT5A, IL2RG, PDPK1, JUN, CD3E, JAK3, IL12RB2, CD28, BCL10,
ITPR1, MAPK3, ZAP70, ITGAL, TRB, TRAF6, CARD11, NFKBIA, MAP2K1, CD3G, MAPK1, CD8A
